# Increased Vertical Activity (MP:0002574)

Organism: Mus musculus
Source: Enrichr library KOMP2 Mouse Phenotypes 2022
Set type: genes associated with a phenotype
Resource: https://www.mousephenotype.org/

Genes (136):
Kcna6 Col18a1 S100a6 Srsf9 Sp5 Nos1ap Rnf10 Tm7sf2 Scg3 Rab5b Lrrc4b Slc1a1 Rnf220 Idh3b Strn3 Dnajc28 Ilk Shisa7 Adgrl4 Clstn2 Eps8 Nup37 Macrod2 Mcidas Kctd1
Ap1g1 Pcyox1l Frmd4b Neil2 Myo6 Spin1 Prpf40a Adora1 Vsig4 Thra Cnih2 Stau2 Ptpru Piezo2 Btbd10 Dnmbp Ing2 Kcnc3 Klhdc7a Tmem33 Eif4ebp3 Mepce Plxnc1 Krtcap2 Fndc4
Pcif1 Vti1a Rnpepl1 Gnb2 Nab2 Pcdh9 Bcl11b Itgb1 Cdk9 Dhx37 Klf14 Rnf112 Kif1b Rbm4b Ugt2a1 Plbd2 Upf3b Lpgat1 Mid1ip1 Kctd9 Aak1 Gnl1 Erich3 Rasgef1a Dzank1
Dpyd Dennd6a Foxe3 Gad2 Arhgap8 Gde1 Zfyve26 Ly6d Ndfip2 Clptm1l Cstb Ebf1 Bola1 Gmppa Mcam Dipk1c Srp72 Elfn2 Tubal3 Ccsap Zfand3 Rab11fip3 Pak5 Tecpr2 Arhgef33
Safb2 Gpr61 Ino80c Ppfia3 Sipa1l1 Dzip1l Tasor2 Cdk17 Wnk2 Ppp1r9b Tspan7 Igsf9b Slc1a3 Txndc5 Kcnd3 Nol4 Gpc1 Ptchd1 Gnb1 Lnpk Pxdn Slk Pwwp3a Mark4 Ndufs5
Csnk2a2 Cchcr1 Sap18 Krt80 Cdk2ap2 Tagln2 Amigo1 Ap1s2 Relch Slc44a1 Eid2
